Gene set: rbbp4
Species: Danio rerio
Database: FishEnrichr library GO Biological Process 2018
Set type: genes annotated to a Gene Ontology biological process

Genes (18):
acvr1ba, agr1, col10a1a, ezh2, fgf20a, gja1b, hapln1a, hspa8, hspa9, il1b, krt17, lamb1a, pou5f3, rbbp7, sema3d, tnfa, tubb5, wnt5b
